# bcr signaling pathway

Organism: Homo sapiens
Source: Harmonizome dataset Biocarta Pathways
Set type: pathway
Association: protein-pathway associations from curated pathways
Measurement: association by literature curation

Genes (31):
- BLNK (B cell linker)
- GRB2 (growth factor receptor bound protein 2)
- RAC1 (Rac family small GTPase 1)
- RAF1 (Raf-1 proto-oncogene, serine/threonine kinase)
- BCR (BCR activator of RhoGEF and GTPase)
- PRKCB (protein kinase C beta)
- LYN (LYN proto-oncogene, Src family tyrosine kinase)
- JUN (Jun proto-oncogene, AP-1 transcription factor subunit)
- NFATC1 (nuclear factor of activated T cells 1)
- PPP3CC (protein phosphatase 3 catalytic subunit gamma)
- MAP2K1 (mitogen-activated protein kinase kinase 1)
- CD79B (CD79b molecule)
- PPP3CA (protein phosphatase 3 catalytic subunit alpha)
- SYK (spleen associated tyrosine kinase)
- MAPK3 (mitogen-activated protein kinase 3)
- MAPK8 (mitogen-activated protein kinase 8)
- HRAS (HRas proto-oncogene, GTPase)
- PLCG1 (phospholipase C gamma 1)
- BTK (Bruton tyrosine kinase)
- CD79A (CD79a molecule)
- CSNK2A1 (casein kinase 2 alpha 1)
- VAV1 (vav guanine nucleotide exchange factor 1)
- MAP3K1 (mitogen-activated protein kinase kinase kinase 1)
- CAMK2B (calcium/calmodulin dependent protein kinase II beta)
- FOS (Fos proto-oncogene, AP-1 transcription factor subunit)
- MAPK14 (mitogen-activated protein kinase 14)
- SHC1 (SHC adaptor protein 1)
- ELK1 (ETS transcription factor ELK1)
- PPP3CB (protein phosphatase 3 catalytic subunit beta)
- SOS1 (SOS Ras/Rac guanine nucleotide exchange factor 1)
- PRKCA (protein kinase C alpha)

Link: http://cgap.nci.nih.gov/Pathways/BioCarta/h_bcrPathway
